microRNA set: chr7 32732981 32733077
Species: Homo sapiens
Database: miEAA, miRBase Cluster precursor

microRNAs (2):
hsa-mir-550a-2, hsa-mir-550b-2
